Kinase: CHUK (component of inhibitor of nuclear factor kappa B kinase complex)
Species: Homo sapiens
Database: KEA3, GTEx.coexp library
Content: genes co-expressed with the kinase across GTEx samples

Co-expressed genes (300):
TTF1 NME6 MTMR6 PCBP1 CYB5R4 ENY2 USP10 GMEB1 SDHAF3 RELL1 ZNG1B HEATR3 NSMCE2 DNTTIP2 NAA15 ZNF79 ABRAXAS2 CEBPZ LTV1 ZNF619 ATF1 GNL3L PCGF6 UBQLN1 ALKBH1
ZBTB6 PPP6C DHRS7 TYW2 ASNSD1 SLC7A6OS NIPA2 BNIP2 RP2 SOS2 ABHD13 RIOK2 MCPH1 RMC1 RRS1 B4GALT5 CDC5L MTFMT USP9X HAT1 PPP4R2 ASB7 KPNA1 MRPS18C TBK1
BCL2L13 ZCCHC10 NRIP1 UEVLD FASTKD2 MTRF1L NKAP BPNT2 ZSCAN21 MTRR UBIAD1 PHF5A PPP1R3D SNORA31B AP5M1 TNPO3 DDX59 SMCR8 SCYL2 URB2 KLHL8 POLR1F MCMBP SLC25A51 CCNJ
CHAC2 E2F3 GYG1 PSMA7 ATG4A QNG1 SERPINE3 PSMA1 LACTB VRK2 PIGBOS1 PRKAR2A RNASEH1 RPS6KA3 PSMD12 TRMT6 RBBP5 ZNF438 RPAP3 MAK16 EXOC8 CCZ1B CDC40 ZNF778 MSH3
VAMP7 METTL25 SMG1P6 TIGAR CAB39 PDE12 VMA12 RAF1 APOOL VCPIP1 KRR1 AP5B1 UFD1 CYREN ZNF674 XRN2 TRNT1 DPH3 RPF1 FASTKD3 GSPT1 CCZ1 AKIRIN2 KBTBD4 TMLHE
PDSS1 MED11 IL6R PSMC2 BCDIN3D FASTKD5 UBE4A NRBF2 LLPH VTI1A GPN3 WDR43 UTP11 SNAP23 NAA50 PSMD7 SNRPB2 OSTM1 TIMM23B SLC30A6 CDV3 PUS3 BECN1 DDX28 GPATCH4
INTS12 OTUD6B SPRTN RRP15 USF3 NOP14 TFB2M PNO1 TMEM186 TSNAX SPPL2A TMED5 SCYL3 MAVS ABCB10 RRP36 USP8 PSMC1 CDC26 SMAP1 OSBPL11 NRDE2 ZNF322 EIF2S1 NUBP1
ZNF557 ZSCAN16 HAUS2 GATC OGFOD1 MEMO1 EIF3J NUFIP1 STAG1 SMNDC1 COA7 MAPKAPK5 ZBTB2 MKLN1 SHOC2 PUDP TANGO6 SPTY2D1 UTP23 UPRT TIRAP CENPBD1P FKBP5 CDC73 CCDC32
ZNF805 TRMT61B CSGALNACT2 C6orf47 FRG1 LIN54 LSM12 GBE1 TXNDC9 USP38 CNIH4 ZNF597 TIPRL PSMA3 ZNF81 SSH2 TANK UTP15 ZNF155 VPS26C MMADHC SMG1P5 PYROXD1 TTI2 AP4E1
KIAA1143 KPNA4 PGGT1B MYNN C5orf22 DHX29 BLTP3B ARMC8 FBXO38 TMEM185B KCTD18 DERL1 MLX FBXL5 SLC15A4 TTC33 TGS1 HUS1 GABPB1 KCMF1 PRMT5 COQ10B GLRX YME1L1 BRF2
AGO2 CPSF2 ZNF143 PLAA C8orf76 IGF2R UBE2D1 EMC8 GNA13 ALG11 MMGT1 DDX19A SEC24A SRFBP1 IPO7 GTF2E1 HEXIM2 CRNKL1 C1D TRMT10C SH3GLB1 TOR1A USP39 RAB5IF LYSET
SOCS4 LYSMD3 MAIP1 MAP2K6 GTF2H2C RAMAC ATF6 THAP1 NOP9 CAPZA2 RWDD4 CLP1 ZNF669 UFSP1 IWS1 PAK2 E2F6 YTHDF3 ZNF799 DNAJC24 RPS6KB1 GCLM GTF2B PRPF18 CHRAC1
